# glycogenin glucosyltransferase activity

Organism: Candida albicans SC5314
Source: Gene Ontology annotations
Aspect: molecular function
Evidence codes: IBA biological aspect of ancestor

Catalysis of the reaction: UDP-glucose + glycogenin = UDP + glucosylglycogenin. This first reaction is a self glucosylation. Further UDP-glucose goups are added to the [1,4-alpha-D-glucosyl](n) group of glycogenin until a length of about 5-13 residues.

Genes annotated directly (2):
- CAALFM_C101360CA (glycogenin glucosyltransferase): enables, IBA
- GLG2 (Glg2p): enables, IBA

Identifier: GO:0008466
Synonyms: 1,4alpha-glucan-protein synthase (UDP-forming) activity; alpha-1,4-glucan-protein synthase (UDP-forming) activity
Parent terms: is a UDP-glucosyltransferase activity
